Organism: Sus scrofa
Source: Gene Ontology annotations
Aspect: molecular function
Evidence codes: IEA electronic annotation

Genes annotated directly (1):
- ABCB7 (ATP binding cassette subfamily B member 7): enables, IEA

GO term: ABC-type iron-sulfur cluster transporter activity
Catalysis of the reaction: ATP + H2O + iron-sulfur cluster(in) = ADP + phosphate + iron-sulfur cluster(out).
Identifier: GO:0140481
Synonyms: ATPase-coupled Fe-S cluster transmembrane transporter activity
Parent terms: is a ABC-type transporter activity
